Organism: Homo sapiens
Source: ChEA3, literature ChIP-seq library
Content: genes bound by the factor in one published ChIP-seq study

Putative targets (1019):
AAGAB, AASS, ABCB11, ABCC1, ABCG1, ABCG5, ABHD5, ABHD6, ABLIM2, ACOT7, ACOX3, ACSBG2, ACSL6, ACSS1, ACTA1, ACTBL2, ACTL7B, ACTN4, ACTR2, ACY1, ADAM11, ADAR, ADARB1, ADCK1, ADGRA1,
ADGRD2, ADGRE1, ADM, ADNP2, ADORA3, AFAP1, AFAP1L2, AFF3, AGAP3, AGO2, AGPAT2, AGPAT3, AGXT, AHNAK, AHRR, AK7, AKAP10, AKIRIN2, AKNAD1, ALAS1, ALKBH1, ALLC, AMN1, ANGPT4, ANKLE2,
ANKRD30BL, ANKRD33B, ANOS1, AP1M1, AP2A2, APBB2, APOD, AQP7P1, ARHGAP12, ARHGAP26, ARHGAP39, ARHGEF10L, ARHGEF18, ARHGEF19, ARHGEF3, ARMC5, ARMC9, ARSA, ART1, ART3, ASCC2, ASIC4, ASS1, ATF6, ATP10A,
ATP1B1, ATP4A, ATP5IF1, ATP5MC3, ATP6V0E1, ATP8B2, AUH, B3GNT2, B3GNT7, BACH2, BAGE, BAGE2, BAGE3, BAHCC1, BARHL2, BCL10, BCOR, BCYRN1, BEND7, BICDL1, BID, BLM, BNIP3L, BOD1, BPTF,
BRD3, BRI3, BSN, C1GALT1, C1QTNF9, CACNA1C, CACNA1G, CACNA1H, CACNA2D2, CACNB2, CACNG6, CADM3, CALM1, CALM2, CAMK4, CAP2, CAPG, CAPN10, CAPN13, CASZ1, CCDC12, CCDC91, CCM2, CCND3, CCNG2,
CCR7, CCT6A2P, CCT8L2, CD2, CD248, CD44, CD58, CD99, CDC14A, CDC23, CDC27, CDH23, CDK12, CDK18, CDKN1A, CDKN2AIP, CDKN3, CDYL, CEBPB, CEP290, CEP95, CFAP70, CHCHD5, CHD3, CHERP,
CHID1, CHPT1, CHRM4, CHRNA2, CHRNA9, CHST11, CIT, CLDN10, CLEC17A, CLGN, CLIC4, CLIP3, CLK4, CLRN1-AS1, CLU, CMKLR1, CMPK2, CMTR1, CNPY3, COG4, COG6, COL18A1, COL23A1, COLEC11, COTL1,
CPEB4, CPNE2, CPOX, CPSF4L, CRBN, CRHR1, CRIP1, CRLF2, CROCC, CROCCP2, CROCCP3, CRTC3, CRY2, CRYBA4, CSF2RA, CSF2RB, CSGALNACT1, CSMD1, CTDP1, CTTNBP2, CUL2, CWC27, CXCL12, CXCL2, CXXC5,
CYB561, CYLD, CYP27B1, CYP2E1, CYP4F2, CYP51A1, CYTOR, DAPK2, DBI, DCAF16, DCHS1, DCTN4, DCTN6, DDIT4, DDX41, DDX59, DEFB1, DEFB115, DEGS1, DENND3, DENND4A, DGCR6, DGKA, DGKD, DGKZ,
DHCR24, DHRS1, DHRS7B, DHX32, DIO3, DIP2C, DLC1, DLG1, DLG4, DLGAP1, DLGAP1-AS1, DLK1, DLL1, DNAJB12, DNAJB2, DNAJB8, DNMT3A, DOCK5, DOCK6, DPP6, DPY19L3, DRC8, DRD4, DSCAML1, DTNBP1,
DUSP10, DUSP2, DUSP22, DUSP5P1, DUSP7, DUSP8, DYDC2, DYNLL1, DYSF, E2F2, E2F3, EDARADD, EEF1A1, EEFSEC, EFCAB8, EFHD2, EFNA5, EHBP1, EHD1, EIF2AK3, EIF2AK4, EIF4ENIF1, ELF4, ELMOD2, ELOVL5,
ELOVL6, EML4, EML6, ENKUR, ENTPD5, EPC1, EPCAM, EPHA10, EPHA2, EPHX2, EPM2AIP1, EPPK1, EPS8, ERICH1, ERO1B, ERRFI1, ESPN, ESPNP, EVC2, EVL, EXD3, EXOC7, EXOG, EXOSC2, FADS2,
FADS6, FAIM2, FAM110A, FAM120B, FAM124B, FAM149A, FAM193B, FAM197Y2, FAM20B, FANK1, FAR2, FBLN2, FBRSL1, FBXO25, FBXO28, FCHSD2, FGD3, FGF23, FGF6, FGFR3, FGR, FIS1, FKBP1AP1, FLCN, FLI1,
FOS, FOXK2, FRG1, FRG1BP, FRG2, FRG2C, FSTL4, FUNDC2, FURIN, FUT8, GADD45G, GALNT10, GALNT14, GALNT2, GAR1, GAS6, GAS6-DT, GATA1, GATA2, GATA4, GATA5, GATA6, GATAD2A, GATAD2B, GCNT2,
GDAP1, GDF10, GDF6, GFOD1, GFRA3, GGA3, GINS3, GLYCAM1, GMPR, GNA12, GNAI1, GNAQ, GNB1L, GNG7, GOLGA3, GOLGB1, GPHN, GPN3, GPR135, GPR137B, GPR26, GPR39, GPR6, GPRIN1, GPRIN2,
GPX1, GRID1, GRK6, GSC2, GSDMD, GSR, GSTA4, GTF2IRD2B, H2BC5, H2BC8, H2BC9, H4C4, HAUS5, HCFC2, HDAC11, HDAC7, HELT, HES1, HES5, HINT1, HIRA, HIVEP1, HK1, HLTF, HMG20B,
HMGB2, HMGN2, HNRNPL, HOXB4, HPCAL4, HPSE2, HR, HRH3, HSP90AA1, HSPH1, HTR3C, HTR3E, HTR4, HTT, HYCC1, HYDIN, ICAM4, ICAM5, ID3, IDE, IDS, IER5, IFI44, IFI6, IFIT2,
IFNA14, IFNA5, IGF1R, IGF2R, IGFBP3, IGSF3, IGSF9B, IKZF1, IL12B, IL13, IL16, IL3, IL32, IL6R, IL9R, INF2, ING2, INPP1, INSIG1, INSM2, INTS4P2, IPO7, IQCB1, IQCE, IRF8,
ISG20L2, ISOC2, ISYNA1, ITGA7, ITGA8, ITGA9, ITGAM, ITGB5, ITPK1, ITPR1, IYD, IZUMO1R, JAK2, JMY, JUN, KCNIP2, KCNJ12, KCNJ9, KCNQ1, KCNS2, KDM1A, KDM4B, KDM5B, KDM6B, KHDRBS1,
KIAA1549, KIF14, KLC2, KLF10, KLF2, KLF9, KLHDC7A, KMT5B, KMT5C, KNDC1, KRAS, KREMEN1, KSR1, LACRT, LAMP1, LARGE2, LASP1, LAX1, LBX2, LCMT2, LCNL1, LCOR, LCORL, LDLRAD3, LEP,
LETM1, LFNG, LHX6, LIPA, LMBR1L, LMF1, LMNA, LMX1A, LMX1B, LNPK, LONRF2, LPCAT1, LRFN2, LRIG2, LRP12, LRP8, LRRC27, LSM14B, MACROD1, MAD1L1, MAD2L1BP, MAMDC2, MAN2B1, MAN2B2, MAP1A,
MAP2K2, MAP2K3, MAP3K3, MAP3K5, MAPKAPK3, MAPRE2, MARK4, MAT2A, MATN1, MBLAC2, MC2R, MCF2L2, MCM3, MEAK7, MED15, MEF2D, MEGF6, MELTF, MEPE, METTL6, MFSD1, MGLL, MIAT, MICAL2, MIR101-2,
MIR135B, MIR142, MIR146A, MIR153-1, MIR196B, MIR200C, MIR223, MIR570, MIR922, MIR935, MMEL1, MMP10, MMP2, MMP8, MNDA, MNT, MOB2, MROH1, MRPS27, MSI2, MSLNL, MST1P2, MTHFS, MTOR, MTSS1,
MUC2, MUC20, MUC6, MVB12B, MXI1, MYH13, MYH9, MYL10, MYO18A, MYO5B, MYO9B, MYOM2, MYORG, MYT1L, NARF, NAV2, NBPF1, NBPF10, NCAPG, NCDN, NCF4, NDUFB7, NEAT1, NEUROD2, NF2,
NFE2, NFKBIB, NFYB, NHSL1, NHSL3, NID1, NINJ1, NIPSNAP1, NKD2, NLRC5, NOBOX, NOS1, NOS3, NOTCH2NLA, NPBWR1, NPDC1, NPEPPS, NPHP4, NPTX1, NPY4R, NR2F1-AS1, NRXN2, NSUN6, NTM, NTN1,
NUDT16L2P, NUP210, NXPE3, OBSCN, OLFM2, ONECUT3, OPRL1, OR1J1, OR1K1, OR4C46, OR4F16, OR4F21, OR6N2, OR7E91P, OSBPL2, OXNAD1, OXTR, P2RX4, P2RY2, PAQR8, PARN, PARVB, PBX1, PCBD2, PCBP3,
PCDH1, PCK2, PCSK5, PCSK6, PDCL, PDCL3, PDE4DIP, PDE9A, PEX10, PEX16, PGBD2, PHF5A, PHRF1, PIAS4, PIEZO1, PIEZO2, PIK3AP1, PIP5K1B, PKP1, PLB1, PLCB2, PLCG2, PLCH2, PLIN4, PLIN5,
PLPPR4, PLTP, PLXDC2, PLXNA1, PM20D1, PNMA2, PNMT, PNOC, POC1A, POLA1, POLG, POLR3GL, PPFIBP2, PPIE, PPP1R21, PPP1R3A, PPP1R9B, PPP2R2A, PPP2R3B, PPP4R1L, PRCC, PRKCB, PRKCQ, PRKRIP1, PRLHR,
PRMT2, PRPF6, PRPSAP2, PRSS54, PSD2, PSD4, PSMD14, PSMD2, PSMD3, PSMG1, PSPC1, PSPH, PTAFR, PTGDR, PTGR2, PTGS1, PTH2, PTP4A2, PTPN6, PTPRF, PTPRK, PTPRN2, PVT1, QPCT, RAB11A,
RAB1A, RAB27B, RAB33A, RAB6B, RABEP1, RAD50, RAPGEF5, RARRES1, RASA3, RASGRP4, RBM15, RBM27, RBM28, RBPMS, RCAN3, REST, RFC1, RFX1, RFX2, RFX3, RGS3, RHOH, RHPN1, RIC1, RNASE1,
RNASE3, RNASE7, RNASE8, RNASET2, RNF138, RNF145, RNF170, RNF187, RNF2, RNF213, RNF217, RNF220, RNF6, RNGTT, RPH3AL, RPL29, RPS24, RPS6KA1, RPUSD4, RREB1, RRP7A, RSBN1L, RSPO4, RTBDN, RUNDC3A,
RUNX3, RUVBL1, RXRA, RYBP, SACK1F, SCAND1, SCNN1D, SDF2L1, SDHAP2, SEC14L1, SEMA3D, SEMA4D, SEMA6A, SENP2, SENP5, SERP2, SERPINE1, SGSH, SH2B3, SH2D6, SH3BP5, SH3GLB2, SH3PXD2A, SHANK2, SHANK3,
SHLD2P3, SHOX, SIGLEC7, SIRT2, SLC17A5, SLC17A7, SLC1A5, SLC20A1, SLC22A2, SLC22A23, SLC25A1, SLC25A30, SLC27A3, SLC2A14, SLC2A3, SLC2A6, SLC35C1, SLC35F3, SLC36A1, SLC4A1, SLC7A5, SLC8A1, SLC8A2, SLC9B1, SMARCA5,
SMC5, SMYD3, SNAP23, SNAR-B2, SNAR-E, SNCB, SNED1, SNORA38B, SNORA77, SNRPD1, SNTB2, SNTG2, SNUPN, SNX2, SOCS1, SOCS3, SORBS1, SORBS2, SOX8, SPAG4, SPATS2, SPECC1, SPEN, SPP1, SPPL2B,
SPRED2, SRCIN1, SRP72, SRRM1, SRSF3, SRXN1, SSH3, ST3GAL1, ST8SIA6, STARD7, STING1, STK39, STOX2, SUPT4H1, SURF4, SUZ12P1, SYF2, SYNC, TAB3, TAF11, TAF4, TBC1D13, TBC1D29P, TBC1D4, TBCA,
TBCD, TCF15, TCF3, TECPR1, TENM4, TESPA1, TEX261, TFF3, TK2, TLE6, TMC1, TMED10, TMEM105, TMEM106A, TMEM106B, TMEM107, TMEM132E, TMEM175, TMEM179, TMEM229B, TMEM41B, TMEM72, TMEM80, TNFAIP8, TNFRSF14,
TNFSF10, TNFSF15, TNFSF8, TNPO1, TNPO2, TNRC6B, TNS4, TOP1MT, TOX, TP53TG3, TP53TG3B, TPO, TRAF4, TRANK1, TRIB1, TRIM11, TRIM56, TRIP13, TSC22D1, TSLIG3A, TSNAX, TSNAX-DISC1, TSPAN14, TSPAN5, TSPOAP1,
TSPY4, TTC23L, TTLL1, TTLL10, TUBB7P, TVP23B, TXNDC15, TXNIP, TXNL4A, TXNRD2, U2AF2, UBASH3B, UBC, UBE2D2, UBE2MP1, UBTD1, UCA1, ULK3, UMODL1, UNC119, UNC13D, UNC5A, UNC5B, USF1, USP14,
USP17L9P, USP22, USP4, USP53, VAMP4, VAV2, VMP1, VPS13C, VPS37A, VSX1, VTI1A, WDR1, WDR20, WNK2, WNT3, WWOX, WWP1, XKR5, XKR7, ZBTB20, ZBTB46, ZBTB48, ZBTB7A, ZC3H14, ZC3H3,
ZC3H7B, ZCCHC3, ZDHHC20, ZDHHC7, ZFPM1, ZFR, ZG16B, ZMAT4, ZMIZ1, ZNF180, ZNF219, ZNF229, ZNF285, ZNF292, ZNF331, ZNF354A, ZNF414, ZNF428, ZNF433, ZNF48, ZNF492, ZNF521, ZNF526, ZNF540, ZNF552,
ZNF595, ZNF609, ZNF623, ZNF628, ZNF668, ZNF670, ZNF679, ZNF692, ZNF707, ZNF708, ZNF710, ZNF717, ZNF718, ZNF74, ZNF77, ZNF823, ZNF843, ZNF875, ZSCAN10

Experiment (factor, PMID, method, cell type, species): GATA2 21571218 CHIPSEQ MEGAKARYOCYTES HUMAN
